Organism: Pseudomonas aeruginosa PAO1
Source: Gene Ontology annotations
Aspect: biological process
Evidence codes: IEA electronic annotation

Genes annotated directly (1):
- lldP (L-lactate permease): involved in, IEA

GO term: lactate transport
The directed movement of lactate into, out of or within a cell, or between cells, by means of some agent such as a transporter or pore. Lactate is 2-hydroxypropanoate, CH3-CHOH-COOH; L(+)-lactate is formed by anaerobic glycolysis in animal tissues, and DL-lactate is found in sour milk, molasses and certain fruit juices.
Identifier: GO:0015727
Parent terms: is a monocarboxylic acid transport; is a organic hydroxy compound transport
Child terms with annotated genes: lactate transmembrane transport (1)
